Set: H4 histone acetyltransferase complex
Species: Homo sapiens
Database: Harmonizome dataset GO Cellular Component Annotations 2023
Description: A protein complex which is capable of H4 histone acetyltransferase activity. (Gene Ontology, GO_1902562)
Link: http://amigo.geneontology.org/amigo/term/GO:1902562
Set type: cellular component
Association: gene-cellular component associations from curated gene annotations
Measurement: association by literature curation

Genes (16):
ATF2, HCFC1, KANSL1, KANSL1L, KANSL2, KANSL3, KAT8, MCRS1, MSL1, MSL2, MSL3, MSL3B, OGT, PHF20, PHF20L1, WDR5
